# cellular response to leukemia inhibitory factor (GO:1990830)

Organism: Rattus norvegicus
Source: miEAA, GO Annotations indirect mature

microRNAs (16):
rno-miR-30c-1-3p rno-miR-140-5p rno-miR-146b-5p rno-miR-221-5p rno-miR-21-5p rno-miR-181a-5p rno-miR-146a-5p rno-miR-34a-5p rno-miR-200a-3p rno-miR-138-5p rno-miR-145-5p rno-miR-107-3p rno-miR-31a-5p rno-miR-93-5p rno-miR-135a-5p rno-miR-9a-5p
